GO term: transcription initiation at RNA polymerase I promoter
Species: Rattus norvegicus
Database: Gene Ontology annotations
Description: A transcription initiation process that takes place at a RNA polymerase I gene promoter. Ribosomal RNAs (rRNA) genes are transcribed by RNA polymerase I.
Identifier: GO:0006361
Synonyms: transcription initiation from Pol I promoter; transcription initiation from RNA polymerase I promoter
Parent terms: is a DNA-templated transcription initiation; part of transcription by RNA polymerase I
Child terms with annotated genes: RNA polymerase I preinitiation complex assembly (10)
Aspect: biological process
Evidence codes: IBA biological aspect of ancestor; IEA electronic annotation; ISO sequence orthology; ISS sequence or structural similarity

Genes annotated directly (8):
- Polr1e (RNA polymerase I subunit E): involved in, IEA; ISO
- Polr1g (RNA polymerase I subunit G): involved in, IEA; ISO
- Lipe (lipase E, hormone sensitive type): involved in, ISS PMID:9582279
- Ubtf (upstream binding transcription factor): involved in, ISS; IEA; ISO
- Ttf1 (transcription termination factor 1): acts upstream of or within, ISO
- Cavin1 (caveolae associated protein 1): involved in, IBA; ISO; ISS PMID:9582279
- Rrn3 (RNA polymerase I transcription factor RRN3): acts upstream of or within, ISO | involved in, IEA; IBA; ISO
- Taf1 (TATA-box binding protein associated factor 1): involved in, ISO

Further genes annotated to more specific terms (7):
Smarcb1, Smarca4, Ubtfl2, Taf1b, Taf1c, Baz2a, Tbp
